Phenotype: muscle cell of proboscis muscle 1
Species: Drosophila melanogaster
Database: FlyBase phenotype annotations (phenotypic class, or the anatomical structure affected)
Description: Any muscle cell (FBbt:00005074) that is part of some proboscis muscle 1 (FBbt:00058787).
Identifier: FBbt:00003262
Synonyms: lateral labial adductor muscle cell; muscle cell of proboscis muscle m1; muscle cell of retractor of rostrum; rostrum retractor muscle cell
Parent terms: is a rostrum muscle cell; part of proboscis muscle 1

Genes whose perturbation gives this phenotype (2):
- aperC (abnormal proboscis extension reflex C): aperC<1> (cold sensitive) PMID:3091429
- Dfd (Deformed): Dfd<13> PMID:9581286
